Organism: Homo sapiens
Source: Orphanet rare diseases and associated genes

Associated genes (4):
- DIAPH1 (diaphanous related formin 1): disease-causing germline mutation(s), PMID:34125151
- RNF213 (ring finger protein 213): major susceptibility factor, PMID:21048783 PMID:21799892 PMID:22377813
- ANO1 (anoctamin 1): major susceptibility factor, PMID:37253099
- ACTA2 (actin alpha 2, smooth muscle): major susceptibility factor, PMID:19409525 PMID:20970362

Disease: Moyamoya disease
Moyamoya disease (MMD) is a rare intracranial arteriopathy involving progressive stenosis of the cerebral vasculature located at the base of the brain causing transient ischemic attacks or strokes.
Identifier: ORPHA:2573
Parent terms: is a Rare syndromic intellectual disability without multiple congenital anomalies/dysmorphic syndrome; is a Moyamoya angiopathy
